Organism: Homo sapiens
Source: Gene Ontology annotations
Aspect: molecular function
Evidence codes: IDA direct assay; IEA electronic annotation

Genes annotated directly (1):
- LCT (lactase): enables, IDA PMID:12594539; IDA PMID:3929764; IDA PMID:9762914; IEA

GO term: phlorizin hydrolase activity
Catalysis of the reaction: phlorizin + H2O = beta-D-glucose + phloretin.
Identifier: GO:0140749
Parent terms: is a hydrolase activity, hydrolyzing O-glycosyl compounds
